[heparan sulfate]-glucosamine 3-sulfotransferase activity
Rattus norvegicus, Gene Ontology annotations

Catalysis of the reaction: alpha-D-glucosaminyl-[heparan sulfate](n) + 3'-phosphoadenylyl sulfate = 3-sulfo-alpha-D-glucosaminyl-[heparan sulfate](n) + adenosine 3',5'-bisphosphate + H+.

Identifier: GO:0008467
Parent terms: is a heparan sulfate sulfotransferase activity
Aspect: molecular function
Evidence codes: IBA biological aspect of ancestor; IEA electronic annotation; ISO sequence orthology; ISS sequence or structural similarity; NAS non-traceable author statement; TAS traceable author statement

Genes annotated directly (3):
- Hs3st1 (heparan sulfate-glucosamine 3-sulfotransferase 1): enables, NAS PMID:10926552; IEA; IBA; ISO
- Hs3st2 (heparan sulfate-glucosamine 3-sulfotransferase 2): enables, TAS PMID:12601002; IEA; ISS; IBA; 1 more
- Hs3st5 (heparan sulfate-glucosamine 3-sulfotransferase 5): enables, IEA; IBA; ISO

Genes annotated directly: enables, IBA; IEA; ISO (4):
Hs3st3a1, Hs3st4, Hs3st6, Hs3st3b1
